# Polymorphous Light Eruption

Organism: Homo sapiens
Source: Harmonizome dataset DisGeNET Gene-Disease Associations
Set type: disease
Association: gene-disease associations curated from genetic association studies
Measurement: genetic association by data aggregation from genome-wide association and other genetic association studies

Genes (20):
GSTT1 IL1A HLA-DRB1 GSTP1 S100A7 DEFB4A IL1B DEFB103A CAMP RNASE7 HLA-C DEFB103B TNF ICAM1 RBM45 SLCO6A1 CARD14 GSTK1 DEFB4B GSTM1

Link: https://www.disgenet.org/browser/0/1/0/C0031736
